# prostanoid metabolic pathway

Organism: Homo sapiens
Source: Rat Genome Database Pathway Ontology annotations
Evidence codes: ISO sequence orthology

Those enzymatic reactions involved in the synthesis, utilization or degradation of prostanoids, a class of eicosanoids that contains the prostaglandins, the thromboxanes and prostacycline.

Genes annotated directly (1):
- HPGDS (hematopoietic prostaglandin D synthase): ISO PMID:9323136

Further genes annotated to more specific terms (13):
- PTGES3 (prostaglandin E synthase 3)
- AKR1C3 (aldo-keto reductase family 1 member C3)
- PTGES2 (prostaglandin E synthase 2)
- CBR1 (carbonyl reductase 1)
- PTGS1 (prostaglandin-endoperoxide synthase 1)
- PTGDS (prostaglandin D2 synthase)
- PTGS2 (prostaglandin-endoperoxide synthase 2)
- AKR1B1 (aldo-keto reductase family 1 member B)
- AKR1A1 (aldo-keto reductase family 1 member A1)
- PRXL2B (peroxiredoxin like 2B)
- TBXAS1 (thromboxane A synthase 1)
- PTGES (prostaglandin E synthase)
- PTGIS (prostaglandin I2 synthase)

Identifier: PW:0001240
Parent terms: is a eicosanoid metabolic pathway
Child terms with annotated genes: prostaglandin metabolic pathway (10); thromboxane metabolic pathway (1); prostacyclin metabolic pathway (1); prostanoid biosynthetic pathway (14)
